Gene set: MHC class II protein complex binding
Species: Homo sapiens
Database: Harmonizome dataset GO Molecular Function Annotations 2025
Description: Interacting selectively and non-covalently with the class II major histocompatibility complex. (Gene Ontology, GO_0023026)
Link: http://amigo.geneontology.org/amigo/term/GO:0023026
Set type: molecular function
Association: gene-molecular function associations from curated gene annotations
Measurement: association by literature curation

Genes (25):
ANXA11 ATP1B1 B2M CD4 CD74 CD81 HLA-DMA HLA-DMB HLA-DOA HLA-DOB HLA-DPA1 HLA-DQA1 HLA-DQA2 HLA-DQB2 HLA-DRA HLA-DRB1 HLA-DRB3 HLA-DRB4 HLA-DRB5 HSP90AA1 HSP90AB1 HSPA8 MS4A1 PKM YWHAE
